Relations of Homo sapiens GPN2 in curated interaction databases, through Pathway Commons

GPN2 interacts with APP (BioGRID) [PMID 21832049]; DOCK5 (IntAct/BioGRID) [PMID 28514442, 33961781]; EGLN3 (BioGRID) [PMID 26972000]; GPN1 (IntAct/BioGRID) [PMID 26186194, 28514442, 32296183, 32985767, 33961781]; KLF11 (IntAct) [PMID 32814053]; MYZAP (BioGRID) [PMID 26186194, 28514442, 33961781]; NEDD1 (BioGRID) [PMID 33961781]; NXF1 (BioGRID) [PMID 22658674]; POLR2B (IntAct/BioGRID) [PMID 26186194, 28514442, 33961781, 35271311]; POLR2C (BioGRID) [PMID 33961781, 35271311]; POLR2J (IntAct/BioGRID) [PMID 26186194, 28514442, 33961781, 35271311]; POLR2J2 (BioGRID) [PMID 33961781]; POLR2J3 (BioGRID) [PMID 33961781]; POLR2K (BioGRID) [PMID 35271311]; POLR2L (IntAct/BioGRID) [PMID 26186194, 28514442, 33961781]; POLR2M (IntAct/BioGRID) [PMID 26186194, 28514442, 33961781]; RPAP1 (IntAct/BioGRID) [PMID 26186194, 28514442, 29661922, 33961781]; TANGO6 (BioGRID) [PMID 33961781]; TUBA3C (IntAct/BioGRID) [PMID 26186194, 28514442, 33961781]; TUBA3D (IntAct) [PMID 28514442]; XPO1 (BioGRID) [PMID 26673895].